remimazolam
Homo sapiens, Probes & Drugs

Targets (16):
- GABRA1 (gamma-aminobutyric acid type A receptor subunit alpha1): positive allosteric modulator; drug target
- GABRA2 (gamma-aminobutyric acid type A receptor subunit alpha2): positive allosteric modulator; drug target
- GABRA3 (gamma-aminobutyric acid type A receptor subunit alpha3): positive allosteric modulator; drug target
- GABRA4 (gamma-aminobutyric acid type A receptor subunit alpha4): positive allosteric modulator; drug target
- GABRA5 (gamma-aminobutyric acid type A receptor subunit alpha5): positive allosteric modulator; drug target
- GABRA6 (gamma-aminobutyric acid type A receptor subunit alpha6): positive allosteric modulator; drug target
- GABRB1 (gamma-aminobutyric acid type A receptor subunit beta1): positive allosteric modulator; drug target
- GABRB2 (gamma-aminobutyric acid type A receptor subunit beta2): positive allosteric modulator; drug target
- GABRB3 (gamma-aminobutyric acid type A receptor subunit beta3): positive allosteric modulator; drug target
- GABRD (gamma-aminobutyric acid type A receptor subunit delta): positive allosteric modulator; drug target
- GABRE (gamma-aminobutyric acid type A receptor subunit epsilon): positive allosteric modulator; drug target
- GABRG1 (gamma-aminobutyric acid type A receptor subunit gamma1): positive allosteric modulator; drug target
- GABRG2 (gamma-aminobutyric acid type A receptor subunit gamma2): positive allosteric modulator; drug target
- GABRG3 (gamma-aminobutyric acid type A receptor subunit gamma3): positive allosteric modulator; drug target
- GABRP (gamma-aminobutyric acid type A receptor subunit pi): positive allosteric modulator; drug target
- GABRQ (gamma-aminobutyric acid type A receptor subunit theta): positive allosteric modulator; drug target
